Relations of Saccharomyces cerevisiae MST1 in curated interaction databases, through Pathway Commons

MST1 interacts with CCR4 (BioGRID) [PMID 29158339]; NAB2 (BioGRID) [PMID 19840948].